Organism: Mus musculus
Source: Gene Ontology annotations
Aspect: biological process
Evidence codes: IDA direct assay; IEA electronic annotation; IMP mutant phenotype; ISO sequence orthology; ISS sequence or structural similarity

Genes annotated directly (9):
- Cflar (CASP8 and FADD-like apoptosis regulator): involved in, ISO; IEA
- Rtn4 (reticulon 4): involved in, IMP PMID:23299899
- Xbp1 (X-box binding protein 1): involved in, IMP PMID:10652269
- Ptn (pleiotrophin): involved in, IMP PMID:15482347; ISO; IEA
- Tnfaip3 (tumor necrosis factor, alpha-induced protein 3): involved in, IDA PMID:15962316
- Mdk (midkine): involved in, IMP PMID:15482347
- Med1 (mediator complex subunit 1): acts upstream of or within, IMP PMID:17438330
- Wnt3a (WNT family member 3A): acts upstream of or within, IDA PMID:23740243
- Hpn (hepsin): involved in, ISS; ISO

Genes annotated directly: involved in, ISO (5):
Itpr1 Il18 Fgf1 Tnf Fgf18

GO term: positive regulation of hepatocyte proliferation
Any process that activates or increases the frequency, rate or extent of hepatocyte proliferation.
Identifier: GO:2000347
Parent terms: is a positive regulation of epithelial cell proliferation; is a regulation of hepatocyte proliferation
Regulates: positively regulates hepatocyte proliferation
